SRM (Homo sapiens): relations recorded in curated interaction databases

SRM interacts with AARSD1 (BioGRID) [PMID 26344197]; ABCE1 (BioGRID) [PMID 25659154]; ACAD9 (BioGRID) [PMID 35831314]; ACE2 (BioGRID) [PMID 36057605]; AGR2 (BioGRID) [PMID 30575818]; ASAP2 (BioGRID) [PMID 35831314]; BRD4 (BioGRID) [PMID 35987950]; BSG (BioGRID) [PMID 34709727]; CCNF (BioGRID) [PMID 33729478, 36114006]; CDC42 (BioGRID) [PMID 31478661]; CFTR (IntAct) [PMID 36012204]; COPS5 (BioGRID) [PMID 31950832]; CRK (BioGRID) [PMID 26344197]; CRY2 (BioGRID) [PMID 25756610]; CUL4B (BioGRID) [PMID 35831314]; DCPS (BioGRID) [PMID 29478914]; DDA1 (IntAct/BioGRID) [PMID 20562859]; DMWD (IntAct/BioGRID) [PMID 19615732]; DUSP1 (BioGRID) [PMID 27432908]; DUSP19 (BioGRID) [PMID 27432908]; DUSP28 (BioGRID) [PMID 27432908]; DUSP4 (BioGRID) [PMID 27432908]; DUSP6 (BioGRID) [PMID 27432908]; DUSP9 (BioGRID) [PMID 27432908]; EFHC1 (IntAct/BioGRID) [PMID 27173435].
SRM interacts with FAM184A (BioGRID) [PMID 33957083]; FBXO7 (BioGRID) [PMID 27503909]; FLNC (BioGRID) [PMID 35831314]; FN1 (BioGRID) [PMID 19738201]; GOLPH3 (BioGRID) [PMID 26344197]; HDAC6 (BioGRID) [PMID 35676659]; HK2 (BioGRID) [PMID 26344197]; IKBKE (IntAct) [PMID 17353931]; ITGA4 (BioGRID) [PMID 22623428]; LMBR1L (BioGRID) [PMID 31073040]; LRRK2 (IntAct) [PMID 31046837]; MAP1LC3B (BioGRID) [PMID 33545068]; MAX (BIND) [PMID 12808131]; MOV10 (BioGRID) [PMID 22658674]; MTUS2 (IntAct) [PMID 31515488]; MYC (BioGRID) [PMID 29467282]; NHLRC2 (BioGRID) [PMID 30397336]; NT5DC1 (BioGRID) [PMID 22939629]; NTRK1 (BioGRID) [PMID 25921289]; NUMA1 (BioGRID) [PMID 35831314]; NXF1 (BioGRID) [PMID 22658674]; OTUB1 (IntAct) [PMID 26752685]; PDAP1 (BioGRID) [PMID 35831314]; PLEKHA4 (BioGRID) [PMID 31091453]; PRKN (BioGRID) [PMID 35256949].
SRM interacts with PRNP (BioGRID) [PMID 29791485]; PTGES3L-AARSD1 (BioGRID) [PMID 26344197]; RNMT (BioGRID) [PMID 35831314]; RPRD1B (BioGRID) [PMID 26344197]; SOX12 (IntAct/BioGRID) [PMID 21988832]; TERF1 (IntAct/BioGRID) [PMID 21044950]; TIPRL (BioGRID) [PMID 26344197]; TRIM67 (BioGRID) [PMID 36215168]; UBE2M (BioGRID) [PMID 28581483]; VCAM1 (IntAct/BioGRID) [PMID 19738201, 22623428]; ZDHHC5 (IntAct) [PMID 31402609]; ZRANB1 (BioGRID) [PMID 35944360].